Factor: ZNF554 (zinc finger protein 554)
Organism: Homo sapiens
Source: GTRD 20.06 (part 3 of 3)
Method: at least one ChIP-seq meta-cluster of the factor in the promoter, -1000 to +100 bp from the transcription start site

Bound genes, continued:
OLFML2B, OLIG2, OLR1, OMA1, OOSP1P1, OPN3, OR10AH1P, ORAI1, ORAI3, ORC3, OSBP2, OSBPL10, OSBPL11, OSBPL1A, OSBPL7, OSCAR, OSCP1, OSER1, OSER1-DT, OSGEPL1, OSGEPL1-AS1, OSGIN2, OSM, OST4, OTOG,
OTUD1, OTUD3, OTUD6B, OTUD6B-AS1, OTUD7A, OTX1, OVOS2P, OXCT1, OXSR1, OXTR, P2RX4, P2RX7, P3H2, P3H2-AS1, P3H3, P4HA2, P4HB, PA2G4, PABPN1, PACC1, PACRG, PACS1, PACSIN1, PACSIN2, PAF1,
PAFAH1B1, PAFAH1B3, PAFAH2, PAGR1, PAK1, PAK2, PAK5, PALLD, PALM3, PALMD, PAM16, PAN2, PANK1-AS1, PANK4, PANO1, PAPLN, PAPOLA, PAPSS1, PAPSS2, PAQR4, PARD3, PARD6A, PARL, PARN, PARP16,
PARP2, PARP3, PARP6, PARVB, PAX6, PAX9, PAXBP1, PBDC1, PBK, PBX1, PC, PCAT19, PCBD2, PCBP1-AS1, PCBP2, PCBP3, PCDH12, PCDH7, PCDH8, PCDHAC2, PCDHGA11, PCDHGB1, PCDHGC3, PCGF1, PCGF2,
PCGF3-AS1, PCGF5, PCID2, PCIF1, PCK1, PCK2, PCLAF, PCM1, PCMT1, PCNA, PCOLCE, PCSK4, PCSK5, PCSK6-AS1, PCSK7, PCTP, PCYT1A, PDCD10, PDCD11, PDCD2, PDCD2L, PDCD7, PDCL3, PDCL3P6, PDE11A,
PDE1B, PDE4C, PDE4D, PDE4DIPP6, PDE6D, PDE7B, PDE8A, PDF, PDGFC, PDIA5, PDK2, PDK3, PDLIM5, PDLIM7, PDP2, PDPN, PDS5A, PDSS2, PDXDC1, PDXDC2P, PDXDC2P-NPIPB14P, PDXK, PDZD2, PDZD7, PDZRN3,
PEA15, PEBP1, PEBP4-AS1, PECR, PEF1, PELI1, PELO, PEMT, PEPD, PER1, PET117, PEX1, PEX10, PEX11A, PEX11G, PEX12, PEX13, PEX14, PEX26, PEX3, PEX39, PEX5, PEX6, PFDN4, PFKFB2,
PFKFB4, PFKL, PFKM, PFKP, PFN2, PGAM1P5, PGAP2, PGAP4, PGD, PGF, PGLS, PGLS-DT, PGM2, PGM2L1, PHACTR3, PHACTR4, PHAX, PHB1, PHB2, PHC3, PHETA1, PHF11, PHF12, PHF13, PHF14,
PHF19, PHF21A, PHF24, PHF3, PHF5A, PHKA2, PHKG1, PHLDA3, PHLDB1, PHLDB3, PHOSPHO1, PHTF2, PHYH, PHYHIP, PI4K2A, PI4KA, PIAS1, PIAS3, PICALM, PIERCE1, PIERCE2, PIEZO2, PIGB, PIGBOS1, PIGC,
PIGK, PIGL, PIGM, PIGN, PIGQ, PIGT, PIGV, PIGW, PIH1D1, PIH1D2, PIK3AP1, PIK3C2A, PIK3CA, PIK3IP1, PIK3R1, PIK3R2, PIK3R4, PIKFYVE, PIM1, PIN1, PINK1, PIP4K2C, PIP4P1, PIP4P2, PIP5K1A,
PIP5K1B, PIP5KL1, PIPOX, PISD, PITPNA, PITPNB, PITPNC1, PITPNM2, PITX1, PITX2, PITX3, PIWIL2, PJA2, PKD1, PKD1L2, PKD2L2, PKIB, PKIG, PKM, PKMYT1, PKN2, PLA2G12B, PLA2G4C, PLA2G6, PLAA,
PLAC8, PLAT, PLAU, PLAUR, PLBD2, PLCB2, PLCB3, PLCB4, PLCD1, PLCD3, PLCE1, PLCE1-AS2, PLCXD1, PLD1, PLD3, PLD4, PLEC, PLEKHA6, PLEKHA8, PLEKHB2, PLEKHG1, PLEKHG2, PLEKHG3, PLEKHG4, PLEKHG4B,
PLEKHG5, PLEKHG7, PLEKHH1, PLEKHJ1, PLEKHM1, PLEKHM3, PLEKHN1, PLEKHO1, PLK1, PLK3, PLOD1, PLP2, PLPBP, PLPP4, PLPP7, PLPPR2, PLS1, PLSCR3, PLTP, PLXDC1, PLXNA2, PLXNA4, PLXNB1, PLXNB3, PLXND1,
PMAIP1, PMEL, PML, PMM1, PMP22, PMPCA, PMS2, PMS2P4, PMVK, PNN, PNP, PNPLA6, PNPLA7, PNRC2, POC1A, POC1B-GALNT4, POC5, POFUT3, POFUT4, POGK, POGLUT2, POGZ, POLA1, POLB, POLD1,
POLD2, POLD3, POLD4, POLDIP2, POLE3, POLL, POLM, POLR1E, POLR1F, POLR1H, POLR1HASP, POLR2C, POLR2E, POLR2F-AS1, POLR2H, POLR2I, POLR2J, POLR2J3-UPK3BL2, POLR2J4, POLR3C, POLR3G, POLR3K, POM121L2, POMGNT1, POMP,
POMT1, POP1, POP4, POP7, POPDC1, POPDC1-AS1, POPDC3, POR, PORCN, POT1, POU2F1, PPA1, PPA2, PPARGC1A, PPARGC1B, PPBPP2, PPCDC, PPCS, PPFIA3, PPFIA4, PPFIBP1, PPFIBP2, PPHLN1, PPIB, PPIC,
PPIE, PPIH, PPIL3, PPIL6, PPM1A, PPM1D, PPM1F, PPM1H, PPOX, PPP1R11, PPP1R12A, PPP1R12C, PPP1R13B, PPP1R14B, PPP1R14B-AS1, PPP1R15A, PPP1R16B, PPP1R21, PPP1R35, PPP1R37, PPP1R3E, PPP2CB, PPP2R1A, PPP2R1B, PPP2R5B,
PPP2R5C, PPP3CB-AS1, PPP4R3B, PPP4R3B-DT, PPP5C, PPP5D1P, PPP6C, PPP6R1, PPP6R3, PPRC1, PPT1, PPT2, PPT2-EGFL8, PPTC7, PPWD1, PQBP1, PRC1, PRCC, PRCP, PRDM1, PRDM10, PRDM4, PRDM8, PRDX1, PRDX2,
PRDX3, PRDX6, PREB, PRECSIT, PRELID1, PRELID2, PRELID3A, PREPL, PREX1, PRICKLE1, PRICKLE2-AS3, PRIM1, PRIM2, PRIMA1, PRKAB1, PRKAB1-AS1, PRKACA, PRKAG2, PRKCE, PRKCH, PRKCH-AS1, PRKCI, PRKCQ, PRKCQ-AS1, PRKD2,
PRKDC, PRKN, PRKRIP1, PRMT1, PRMT2IP, PRMT3, PRMT5, PRMT5-DT, PRNP, PROCA1, PROCR, PROSER3, PRPF18, PRPF3, PRPF40B, PRPH, PRPSAP1, PRPSAP2, PRR11, PRR14, PRR19, PRR5L, PRRC2A, PRRG2, PRRT1,
PRRT2, PRRT3-AS1, PRSS12, PRSS16, PRSS23, PRSS36, PRSS8, PRUNE2, PRXL2A, PSAP, PSAT1, PSCA, PSD3, PSEN1, PSENEN, PSG4, PSMA1, PSMA5, PSMA6, PSMB1, PSMB10, PSMB3, PSMB4, PSMB6, PSMB8,
PSMB9, PSMC2, PSMC3, PSMC4, PSMD11, PSMD13, PSMD3, PSMD6, PSMD8, PSMD9, PSME2, PSME3, PSME4, PSMF1, PSMG4, PSORS1C1, PSPH, PSRC1, PSTK, PTBP1, PTBP2, PTCD1, PTCH1, PTCH2, PTEN,
PTGER2, PTGES3, PTGES3L, PTGES3L-AARSD1, PTGFRN, PTGR3, PTK2, PTK2B, PTK7, PTMS, PTOV1, PTOV1-AS1, PTP4A1, PTPA, PTPN1, PTPN18, PTPN21, PTPN23, PTPN23-DT, PTPN4, PTPRA, PTPRE, PTPRF, PTPRG, PTPRG-AS1,
PTPRH, PTRH2, PTRHD1, PUM1, PURA, PURB, PURG, PURPL, PUS10, PUSL1, PVALB, PVALEF, PVT1, PXN, PYGM, PYROXD2, QSER1, QTGAL, QTRT1, QTRT2, R3HCC1, R3HDM4, RAB10, RAB11A, RAB11FIP2,
RAB11FIP5, RAB18, RAB21, RAB23, RAB24, RAB27A, RAB2B, RAB30, RAB30-DT, RAB31, RAB32, RAB33B, RAB33B-AS1, RAB34, RAB39B, RAB3A, RAB3C, RAB3D, RAB40B, RAB4A, RAB5B, RAB5C, RAB5IF, RAB7A, RAB8A,
RABAC1, RABGAP1, RABGAP1L, RABGGTA, RABIF, RABL6, RAC1, RACK1, RAD1, RAD17, RAD18, RAD23A, RAD23B, RAD50, RAD51, RAD51-AS1, RAD51AP1, RAD51AP2, RAD51C, RAD52, RAD54L, RAD9A, RAD9B, RAET1K, RAF1,
RAG1, RAI1, RAI14, RALB, RALGAPA1, RALGDS, RALY, RANBP1, RANBP10, RANBP2, RANBP3, RANBP3-DT, RANBP9, RAP1GAP2, RAP2A, RAPH1, RARA, RARS1, RARS2, RASA3, RASAL1, RASAL2, RASAL2-AS1, RASD1, RASGEF1B,
RASGRF2, RASGRP2, RASGRP4, RASSF2, RASSF5, RASSF6, RAX2, RB1, RBBP4, RBBP5, RBBP6, RBBP9, RBCK1, RBFA, RBFOX2, RBIS, RBL1, RBM12, RBM12B, RBM12B-DT, RBM14, RBM14-RBM4, RBM15B, RBM19, RBM25,
RBM27, RBM27-POU4F3, RBM28, RBM34, RBM39, RBM4, RBM45, RBM47, RBM48, RBM4B, RBM8A, RBMS2, RBPJ, RBPMS, RBSN, RC3H2, RCAN1, RCAN2, RCAN2-DT, RCBTB1, RCCD1, RCN1, RCOR3, RDH10, RDH10-AS1,
RDH13, RDM1P5, RDUR, RECK, REEP2, REEP3, REEP4, REEP6, RELA, RELCH, RELL1, RELL2, RELT, REPIN1, REPS1, RER1, RERE, RERG, RESF1, RETREG3, RETSAT, REV3L, REX1BD, REXO4, REXO5,
RFC3, RFC4, RFFL, RFX2, RFX5, RGCC, RGL1, RGL2, RGMB, RGMB-AS1, RGS10, RGS12, RGS14, RGS17, RGS20, RGS3, RGS5, RGS7, RGS9, RHBDF1, RHBDF2, RHBDL1, RHEBL1, RHOBTB2, RHOBTB3,
RHOC, RHOF, RHOQ, RHOT2, RIC8B, RIDA, RIF1, RILP, RILPL2, RIMS1, RINL, RIOK1, RIOK3, RIPOR2, RLF, RLIG1, RMDN1, RMDN3, RMND1, RMND5A, RMP24, RMP24P1, RMP64, RMRP, RN7SKP11,
RN7SKP167, RN7SKP235, RN7SKP241, RN7SKP276, RN7SL153P, RN7SL2, RN7SL299P, RN7SL346P, RN7SL371P, RN7SL380P, RN7SL446P, RN7SL472P, RN7SL638P, RN7SL698P, RN7SL736P, RN7SL76P, RN7SL824P, RNA5SP122, RNA5SP158, RNA5SP200, RNA5SP21, RNA5SP481, RNA5SP492, RNA5SP513, RNA5SP96,
RNASE4, RNASEH1, RNASEH1-DT, RNASEH2A, RNASEH2C, RNASEL, RND2, RNF11, RNF113A, RNF115, RNF123, RNF125, RNF13, RNF130, RNF14, RNF141, RNF144B, RNF145, RNF157-AS1, RNF167, RNF181, RNF182, RNF183, RNF185, RNF19B,
RNF2, RNF20, RNF207, RNF213, RNF217, RNF220, RNF24, RNF31, RNF32, RNF41, RNF43, RNF44, RNF5, RNFT1, RNFT1-DT, RNMT, RNPEP, RNPEPL1, RNU1-19P, RNU1-34P, RNU1-6P, RNU1-8P, RNU11, RNU2-17P, RNU2-30P,
RNU4-2, RNU4-60P, RNU4-71P, RNU5A-8P, RNU5B-1, RNU5F-1, RNU5F-8P, RNU6-1031P, RNU6-1216P, RNU6-148P, RNU6-227P, RNU6-287P, RNU6-288P, RNU6-554P, RNU6-821P, RNU6-900P, RNU6-951P, RNU6-993P, RNU6ATAC, RNU6ATAC34P, RNU7-140P, RNU7-27P, RNVU1-1, RNVU1-21, RNVU1-3,
RNVU1-34, RNY1, RNY1P10, RNY3, RO60, ROBO2, ROCK1, ROCK2, ROGDI, ROMO1, ROPN1L, RORA-AS1, RP9P, RPA2, RPA3, RPAIN, RPAP1, RPAP3, RPF2, RPGR, RPH3AL, RPL10A, RPL10P12, RPL10P15, RPL13,
RPL13P6, RPL15, RPL21P18, RPL22, RPL22L1, RPL23A, RPL26, RPL26L1, RPL26L1-AS1, RPL27, RPL27A, RPL31P61, RPL36, RPL37, RPL38, RPL39, RPL39L, RPL5, RPL6, RPL7, RPL7L1P9, RPL7P30, RPLP0P10, RPN2, RPP30,
RPPH1, RPS10, RPS10-NUDT3, RPS11, RPS12, RPS13, RPS14, RPS15, RPS15A, RPS16, RPS17, RPS19, RPS19BP1, RPS2, RPS24, RPS25, RPS26, RPS27, RPS27P30, RPS3, RPS3AP7, RPS4X, RPS6KA1, RPS6KA2, RPS6KA5,
RPS6KB1, RPS6KB2, RPS6KL1, RPS7, RPS8, RPSAP31, RPTOR, RRAGA, RRAGB, RRAGC, RRAGC-DT, RRAS, RRAS2, RRBP1, RRM2B, RRN3, RRN3P1, RRP1, RRP15, RRP1B, RRP36, RRP7BP, RRP8, RRP9, RRS1,
RRS1-DT, RSAD1, RSF1, RSL24D1, RSPH14, RSPO1, RSRP1, RSU1, RTEL1, RTEL1-TNFRSF6B, RTKN, RTL10, RTL6, RTL8B, RTL8C, RTL9, RTN4, RTN4R, RTN4RL1, RTTN, RUBCN, RUFY2, RUFY3, RUFY4, RUNDC3A,
RUSC1, RUSC1-AS1, RUSC2, RUSF1, RUSF1-DT, RUVBL1, RWDD1, RWDD3, RWDD3-DT, RXFP4, RXRB, RYR1, RYR3, RYR3-DT, S100A1, S100A10, S100A11, S100A13, S100A16, S100A2, S100A3, S100A4, S100PBP, S1PR1, S1PR2,
SAC3D1, SACK1A, SACK1D, SACM1L, SAE1, SAFB, SAMD11, SAMD12, SAMD14, SAMD4A, SAMD4B, SAMD9, SAPCD2, SAR1A, SARAF, SARM1, SART1, SASH1, SASS6, SAT2, SATB1, SATL1, SAV1, SAXO1, SAXO5,
SAYSD1, SBF2, SBNO1, SCAF11, SCAF4, SCAF8, SCAMP1, SCAMP1-AS1, SCAMP2, SCAMP3, SCAMP5, SCAND1, SCAND3, SCAND3-AS1, SCAPER, SCARA5, SCARB2, SCARNA2, SCFD1, SCG2, SCG5, SCGB1D2, SCGB2A1, SCIRT, SCN8A,
SCNN1A, SCP2, SCRIB, SCUBE1-AS1, SDAD1, SDCBP, SDCCAG8, SDE2, SDF2L1, SDHAF1, SDHAF3, SDHAP2, SDHAP3, SDHB, SDR39U1, SDSL, SEC13, SEC14L1, SEC14L2, SEC14L5, SEC1P, SEC22A, SEC22B, SEC23A, SEC23A-AS1,
SEC23B, SEC23IP, SEC24C, SEC63, SECISBP2, SECISBP2L, SELENBP1, SELENOF, SELENOH, SELENOI, SELENOK, SELENOM, SELENOS, SEMA3B, SEMA3C, SEMA3E, SEMA4B, SEMA5B, SEMA6A, SEMA7A, SENP1, SENP8, SEPHS1P6, SEPSECS, SEPTIN3,
SEPTIN7P13, SEPTIN7P2, SEPTIN7P9, SEPTIN9, SERF2, SERHL2, SERPINB6, SERPINB8, SERPINE1, SERPINI1, SERTAD2, SERTAD3, SERTAD3-AS1, SERTAD4, SESN1, SESN2, SESN3, SESTD1, SET, SETD4, SETD5, SETDB1, SETDB2, SETMAR, SF1,
SF3A2, SF3A3, SF3B1, SF3B5, SF3B6, SFN, SFRP1, SFRP4, SFRP5, SFSWAP, SFT2D1, SFT2D3, SFTPA2, SFXN1, SFXN3, SFXN4, SGK3, SGMS1, SGMS2, SGO1, SGPP2, SGSM1, SGTA, SH2B1, SH2D2A,
SH2D3A, SH2D3C, SH2D5, SH3BGR, SH3BP1, SH3BP2, SH3BP4, SH3D19, SH3GL1, SH3GL3, SH3KBP1, SH3PXD2A-AS1, SH3RF2, SHANK2, SHARPIN, SHB, SHBG, SHC4, SHFL, SHISA5, SHLD1, SHMT2, SHOC2, SHQ1, SHTN1,
SIAH1, SIKE1, SIN3A, SIN3B, SIPA1L1, SIPA1L3, SIRAL2, SIRT1, SIRT2, SIRT3, SIRT4, SIVA1, SIX1, SIX2, SIX4, SKA2, SKA3, SKAP2, SKIC2, SKIC8, SKIL, SKOR2, SKP2, SLC10A4, SLC11A2,
SLC12A2, SLC12A2-DT, SLC12A4, SLC12A7, SLC13A4, SLC16A1, SLC16A11, SLC16A13, SLC16A3, SLC16A4, SLC16A6, SLC16A7, SLC1A2, SLC1A3, SLC22A11, SLC22A23, SLC22A4, SLC24A1, SLC25A10, SLC25A11, SLC25A12, SLC25A13, SLC25A16, SLC25A17, SLC25A18,
SLC25A19, SLC25A20, SLC25A22, SLC25A23, SLC25A24, SLC25A27, SLC25A28, SLC25A32, SLC25A35, SLC25A36, SLC25A39, SLC25A40, SLC25A44, SLC25A45, SLC25A5, SLC25A5-AS1, SLC25A51, SLC26A11, SLC26A2, SLC27A1, SLC27A4, SLC29A2, SLC2A1, SLC2A1-DT, SLC2A11,
SLC2A14, SLC2A4, SLC30A10, SLC30A5, SLC33A1, SLC35A2, SLC35A3, SLC35A4, SLC35B1, SLC35B4, SLC35C1, SLC35E1, SLC35E4, SLC35F2, SLC35F5, SLC35F6, SLC36A1, SLC37A1, SLC37A2, SLC37A3, SLC37A4, SLC38A1, SLC38A10, SLC38A2, SLC38A2-AS1,
SLC38A4, SLC38A6, SLC38A9, SLC39A11, SLC39A13, SLC39A14, SLC39A2, SLC39A3, SLC39A7, SLC3A2, SLC41A2, SLC43A1, SLC44A1, SLC44A2, SLC44A3-AS1, SLC44A4, SLC44A5, SLC46A1, SLC46A3, SLC49A4, SLC4A11, SLC4A2, SLC4A7, SLC50A1, SLC5A4-AS1,
SLC5A6, SLC60A1, SLC61A1, SLC66A1, SLC68A1, SLC6A6, SLC6A9, SLC71A1, SLC7A1, SLC7A5P1, SLC8A2, SLC9A1, SLC9A6, SLC9A7P1, SLC9A8, SLC9B1, SLCO2A1, SLCO2B1, SLEAR, SLF2, SLFN12, SLFN13, SLFN5, SLFNL1, SLMAP,
SLPI, SLX4IP, SLX9, SMAD3, SMAD6, SMAP2, SMARCA2, SMARCA5, SMARCB1, SMARCC2, SMARCD2, SMARCD3, SMARCE1, SMC3, SMCO4, SMCR8, SMDT1, SMG1, SMG1P3, SMG1P5, SMG5, SMG6, SMG7, SMG7-AS1, SMG8,
SMG9, SMIM10, SMIM10L1, SMIM13, SMIM14, SMIM14-DT, SMIM15, SMIM2-AS1, SMIM26, SMIM5, SMO, SMOC1, SMPD2, SMPD3, SMTN, SMTNL2, SMUG1, SNAP29, SNAP47, SNAP91, SNAPC5, SNCAIP-AS3, SNCB, SNHG11, SNHG12,
SNHG15, SNHG17, SNHG19, SNHG21, SNHG25, SNHG28, SNHG29, SNHG32, SNHG5, SNIP1, SNORA13, SNORA16A, SNORA26, SNORA40C, SNORA50C, SNORA78, SNORA80D, SNORD104, SNORD12C, SNORD13, SNORD15A, SNORD42B, SNORD46, SNORD48, SNORD55,
SNORD60, SNORD65C, SNRNP25, SNRNP27, SNRNP35, SNRNP40, SNRNP70, SNRPB, SNRPB2, SNRPD1, SNRPD3, SNRPE, SNRPF, SNRPF-DT, SNU13, SNX1, SNX11, SNX12, SNX14, SNX15, SNX17, SNX19, SNX2, SNX21, SNX24,
SNX27, SNX29P2, SNX3, SNX4, SNX9, SOCS2, SOCS3, SOCS5, SOD1, SOD2, SORBS1, SORBS3, SORL1, SOSTDC1, SP6, SPACA5, SPACA6, SPACA9, SPAG1, SPAG16, SPAG4, SPAG5, SPART, SPART-AS1, SPATA1,
SPATA13, SPATA2, SPATA20, SPATA24, SPATS2, SPCS2, SPECC1, SPECC1-DT, SPECC1L, SPECC1L-ADORA2A, SPEF2, SPEG, SPEN, SPHK1, SPICP4, SPIN3, SPINT2, SPIRE2, SPMIP3P1, SPNS1, SPOCD1, SPOCK1, SPOCK2, SPON1, SPOP,
SPPL2A, SPPL2B, SPRED1, SPRED2, SPRED3, SPRTN, SPRY1, SPRY2, SPRYD4, SPRYD7, SPTAN1, SPTB, SPTBN4, SPTLC1, SPTLC1P1, SQSTM1, SRA1, SRCAP, SRCIN1, SRD5A3, SREBF1, SREBF2, SREK1, SRFBP1, SRGAP1,
SRGAP3, SRP14-DT, SRP19, SRP54, SRP68, SRP72P2, SRP9, SRPK3, SRPRB, SRRD, SRRM1, SRRM2, SRRT, SRSF10, SRSF3, SRSF4, SRSF5, SRSF7, SRSF9, SSBP1, SSBP2, SSH2, SSNA1, SSR1, SSR3,
SSTR5, SSTR5-AS1, SSU72, SSU72-AS1, ST13, ST3GAL1, ST3GAL3, ST3GAL6, ST6GALNAC2, ST7-AS1, ST7-AS2, ST7-OT4, ST8SIA4, STAG1, STAG1-DT, STAG2, STAG3, STAG3L4, STAG3L5P, STARD10, STARD5, STARD7, STARD9, STAT1, STAT2,
STAT3, STAT4, STAT6, STAU2-AS1, STEAP2, STEAP2-AS1, STEEP1, STIM1, STING1, STIP1, STK10, STK11, STK3, STK32A, STK35, STK38L, STK40, STMN1, STMN3, STMN4, STMND1, STMP1, STN1, STOML1, STON2,
STOX1, STOX2, STPG1, STRA6, STRADA, STRC, STRIP1, STRN, STRN3, STT3B, STUM, STX11, STX12, STX16, STX16-NPEPL1, STX18, STX18-AS1, STX1A, STX1B, STX3, STX4, STX8, STXBP1, STXBP3, STXBP5,
SUB1, SUCLA2, SUCLA2-AS1, SUCLG2, SUCLG2-DT, SUDS3, SUGCT, SUGT1P1, SUGT1P3, SUGT1P4-STRA6LP, SUGT1P4-STRA6LP-CCDC180, SULF1, SULF2, SULT1A1, SULT1C2, SULT2B1, SULT6B1, SUMF2, SUOX, SUPT16H, SUPT3H, SUPT4H1, SUPT5H, SUSD1, SUSD4,
SUSD5, SUV39H1, SVBP, SVIL, SVIP, SVOP, SWSAP1, SYAP1, SYCE2, SYCE3, SYCN, SYCP2L, SYDE2, SYF2, SYMPK, SYNCRIP, SYNE1, SYNE2, SYNE3-AS1, SYNGR4, SYNJ1, SYNM, SYNPO, SYNRG, SYP,
SYS1, SYS1-DBNDD2, SYT4, SYT7, SYT8, SYTL1, SYTL2, SYTL3, SZRD1, SZT2, TAB1, TAB3, TAC1, TACC2, TACO1, TADA1, TAF11, TAF1B, TAF1C, TAF5, TAF6L, TAF9, TAFA2, TAFA4, TAFAZZIN,
TAGLN, TALDO1, TAMALIN, TAMM41, TANC1, TANGO2, TANGO6, TAOK1, TAP1, TAP2, TARBP2, TARS2, TAS1R1, TASOR, TASOR2, TATDN1, TATDN3, TBC1D10A, TBC1D10B, TBC1D12, TBC1D13, TBC1D15, TBC1D16, TBC1D19, TBC1D2,
TBC1D22A, TBC1D28, TBC1D31, TBC1D32, TBC1D4, TBC1D5, TBC1D8, TBC1D8B, TBC1D9, TBC1D9B, TBCB, TBCC, TBCD, TBCEL, TBCK, TBK1, TBL1X, TBL3, TBP, TBPL1, TBX18, TBX21, TBX3, TBX6, TBXT,
TC2N, TCAM1P, TCAP, TCEA2, TCEAL1, TCERG1, TCF12, TCF3, TCF4, TCF7, TCHP, TCP1, TCP11L2, TCTN2, TCTN3, TDP2, TDRD9, TECPR2, TECR, TEDC1, TEDC2-AS1, TEF, TEFM, TEKT1, TEKT4,
TELO2, TENM3, TENT5B, TEP1, TERF2, TES, TESK2, TET1, TET3, TEX14, TEX14BP, TEX26-AS2, TEX264, TEX28, TEX29, TEX38, TEX46, TFAM, TFAP4, TFB1M, TFDP1, TFE3, TFEB, TFG, TFPI2,
TFRC, TGDS, TGFA, TGFB1, TGFBI, TGFBR3, TGILR, TGM2, TGM7, TGS1, THADA, THAP1, THAP10, THAP2, THAP4, THAP8, THBS2, THEM4, THEM6, THG1L, THNSL1, THOC1, THOC3, THOC5, THOP1,
THSD4, THTPA, THUMPD1, THUMPD3, THUMPD3-AS1, THYN1, TIAL1, TIAM1, TIAM2, TICRR, TIFA, TIGD1, TIGD2, TIGD3, TIGD6, TIGD7, TIMELESS, TIMM10B, TIMM17B, TIMM21, TIMM22, TIMM29, TIMM44, TIMM50, TIMM8A,
TIPE1, TIPIN, TIPRL, TJP1, TJP3, TK1, TK2, TLCD3B, TLCD4, TLCD4-RWDD3, TLCD5, TLDC2, TLE2, TLE3, TLE5, TLK2, TLN2, TLX1, TLX1NB, TM2D1, TM2D2, TM2D3, TM4SF19-AS1, TM9SF1, TM9SF2,
TM9SF4, TMA16, TMA7, TMBIM1, TMBIM4, TMBIM6, TMC4, TMC7, TMCC2, TMCC3, TMCO1, TMCO6, TMED1, TMED2, TMED3, TMED5, TMED9, TMEM100, TMEM101, TMEM102, TMEM105, TMEM106C, TMEM116, TMEM117, TMEM120A,
TMEM121B, TMEM127, TMEM130, TMEM131, TMEM132A, TMEM141, TMEM144, TMEM145, TMEM147, TMEM147-AS1, TMEM14B, TMEM14B-DT, TMEM14C, TMEM154, TMEM167B, TMEM169, TMEM170A, TMEM18, TMEM18-DT, TMEM181, TMEM184A, TMEM186, TMEM191A, TMEM191C, TMEM200B,
TMEM200C, TMEM201, TMEM205, TMEM208, TMEM209, TMEM218, TMEM222, TMEM237, TMEM242, TMEM245, TMEM248, TMEM250, TMEM255A, TMEM256, TMEM259, TMEM26, TMEM263, TMEM267, TMEM35B, TMEM39A, TMEM40, TMEM41A, TMEM43, TMEM44, TMEM50A,
TMEM52, TMEM53, TMEM59, TMEM60, TMEM62, TMEM63A, TMEM63C, TMEM68, TMEM69, TMEM72, TMEM78, TMEM79, TMEM82, TMEM87A, TMEM87B, TMEM9, TMEM91, TMEM94, TMEM95, TMIGD3, TMLHE, TMOD1, TMPPE, TMSB15A, TMT1A,
TMTC1, TMTC3, TNC, TNFAIP1, TNFAIP2, TNFAIP3, TNFAIP8, TNFRSF10B, TNFRSF10D, TNFRSF14, TNFRSF19, TNFRSF21, TNFRSF8, TNIK, TNKS, TNNC2, TNPO1, TNPO2, TNPO3, TNRC6A, TNRC6B, TNRC6C-AS1, TNS1, TNS2, TOB2,
TOLLIP, TOLLIP-DT, TOM1L1, TOM1L2, TOMM20, TOMM40, TOMM40L, TOMM5, TOMM6, TOP1, TOP1MT, TOP3A, TOP3B, TOR1A, TOR1AIP1, TOR1B, TOX4, TP53, TP53BP2, TP53I13, TP53RK, TP53TG5, TP73, TPCN1, TPD52,
TPD52L1, TPGS1, TPI1, TPI1P2, TPK1, TPPP3, TPRKB, TRA2B, TRABD2B, TRAC, TRADD, TRAF3IP2-AS1, TRAF4, TRAF5, TRAF6, TRAF7, TRAFD1, TRAIP, TRAJ7, TRAK1, TRAM1, TRAPPC12, TRAPPC14, TRAPPC2, TRAPPC3,
TRAPPC4, TRAPPC8, TRAV13-1, TRCR1, TRD-AS1, TRDMT1, TREX1, TRIB1, TRIB3, TRIDDENT, TRIM2, TRIM21, TRIM24, TRIM26, TRIM27, TRIM29, TRIM32, TRIM35, TRIM37, TRIM38, TRIM41, TRIM46, TRIM5, TRIM52, TRIM56,
TRIM59, TRIM59-IFT80, TRIM62, TRIM68, TRIM69, TRIM7, TRIOBP, TRIP10, TRIP11, TRIP12, TRIP4, TRIP6, TRMT1, TRMT10C, TRMT13, TRMT2A, TRMT44, TRMT5, TRMT61B, TRMU, TRNAU1AP, TRNT1, TRPM4, TRPV2, TRPV3,
TRPV6, TRUB1, TRUB2, TSACC, TSC2, TSC22D1, TSC22D3, TSC22D4, TSEN15, TSEN2, TSEN54, TSKU, TSKU-AS1, TSLIG1, TSLIG3B, TSLIG3C, TSNAX, TSNAX-DISC1, TSNAX-DT, TSNAXIP1, TSPAN1, TSPAN10, TSPAN12, TSPAN3, TSPAN31,
TSPAN4, TSPAN9, TSR3, TSSC2, TSSK6, TST, TTBK2, TTC14, TTC14-DT, TTC19, TTC21B, TTC23, TTC23L, TTC23L-AS1, TTC27, TTC28, TTC29, TTC3, TTC32, TTC38, TTC39A, TTC39B, TTC39C, TTC39C-AS1, TTC4,
TTC5, TTC6, TTC7A, TTC7B-AS2, TTC9B, TTF2, TTI2, TTLL11, TTLL13, TTLL6, TTLL7, TUBA1A, TUBA1C, TUBA4A, TUBB2B, TUBB3, TUBB8P6, TUBE1, TUBG1, TUBG2, TUBGCP3, TUBGCP4, TUBGCP6, TUFM, TULP4,
TUNAR, TUSC2, TUT1, TUT7, TVP23B, TWIST1, TXLNB, TXLNG, TXNDC11, TXNDC12, TXNDC15, TXNIP, TXNL1, TXNL4A, TXNL4B, TXNRD1, TXNRD2, TYMS, TYRO3, TYSND1, TYW3, U2AF1L4, U2AF2, U2SURP, U2SURP-AS1,
U47924.2, U62317.1, UAP1, UAP1L1, UBA1, UBA2, UBA52, UBAC2, UBAC2-AS1, UBALD1, UBALD2, UBASH3B, UBB, UBC, UBE2B, UBE2C, UBE2D2, UBE2D3, UBE2F, UBE2F-SCLY, UBE2J1, UBE2K, UBE2L5, UBE2O, UBE2Q1,
UBE2Q2, UBE2Q2P1, UBE2R2-AS1, UBE2S, UBE2T, UBE2W, UBE2Z, UBE3A, UBE3D, UBE4A, UBE4B, UBFD1, UBLCP1, UBOX5, UBP1, UBQLN4, UBR4, UBR7, UBXN1, UBXN4, UBXN6, UCHL3, UCHL5, UCK2, UCKL1,
UCP2, UEVLD, UFD1, UFSP2, UGDH, UGDH-AS1, UGGT2, UGT8, UHRF1, UIMC1, ULBP1, ULBP2, ULBP3, ULK3, ULK4, UMAD1, UMPS, UNC13D, UNC79, UNKL, UPF3A, UPP1, UPP2, UPRT, UQCC1,
UQCC6, UQCRH, UQCRQ, URGCP, URM1, UROS, USF1, USH1C, USHBP1, USO1, USP1, USP11, USP14, USP15, USP18, USP2, USP22, USP30, USP31, USP32, USP35, USP36, USP37, USP38, USP38-DT,
USP4, USP42, USP43, USP44, USP48, USP5, USP53, USP6NL, USP7, USP8, USP9X, USPL1, UST, UTP15, UTP3, UTRN, VAC14, VAMP1, VAMP2, VAMP4, VAMP8, VANGL1, VARS1, VARS2, VASH1,
VASH2, VASP, VAT1, VAT1L, VAV2, VAX2, VCAN, VCL, VDAC2, VDAC3, VDR, VEGFA, VESTAR, VEZT, VGF, VGLL4, VIM, VIRMA, VIRMA-DT, VLDLR, VLDLR-AS1, VMA12, VMA21, VMA22, VMAC,
VMP1, VPS13C, VPS13D, VPS18, VPS25, VPS29, VPS33A, VPS35L, VPS36, VPS37D, VPS39, VPS45, VPS4A, VPS50, VPS51, VPS9D1, VRK1, VRK2, VSIG10, VSIR, VSNL1, VTA1, VTN, VTRNA1-1, VTRNA1-2,
VWA2, VWA5A, VWA5B1, VWA5B2, VWA7, VWA8, VWA8-AS1, VWDE, WARS1, WARS2, WARS2-AS1, WASF1, WASF2, WASHC2A, WBP11, WDFY1, WDFY2, WDFY3, WDFY3-AS2, WDR1, WDR11, WDR11-DT, WDR13, WDR17, WDR19,
WDR24, WDR25, WDR26, WDR27, WDR31, WDR33, WDR36, WDR37, WDR41, WDR45, WDR47, WDR48, WDR53, WDR55, WDR59, WDR62, WDR7, WDR70, WDR76, WDR81, WDR82, WDR83, WDR83OS, WDR87, WDR89,
WDR93, WDSUB1, WDTC1, WEE2-AS1, WFDC1, WFDC21P, WHAMM, WIPF2, WIZ, WLS, WNT10B, WNT2B, WNT5A, WNT5A-AS1, WNT9B, WRAP53, WRN, WSB1, WSB2, WSCD1, WTAP, WTIP, WWOX, WWP2, WWTR1,
WWTR1-AS1, XIST, XKR4, XKR6, XKR8, XKR9, XPA, XPNPEP1, XPNPEP3, XPO1, XPO6, XPOT, XRCC1, XRCC2, XRN1, XRRA1, XTBD1, XYLT1, YAE1, YAE1-DT, YAP1, YAP1-DT, YARS1, YBX3, YIF1B,
YIPF2, YJU2, YJU2B, YKT6, YLPM1, YOD1, YPEL5, YTHDC1, YTHDC2, YTHDF2, YWHAE, YWHAH, YWHAQ, YWHAZ, Y_RNA, Z95114.4, Z98884.1, Z99943.1, ZAR1L, ZBBX, ZBED11, ZBED4, ZBED6, ZBTB1, ZBTB14,
ZBTB20, ZBTB24, ZBTB25, ZBTB26, ZBTB35, ZBTB38, ZBTB4, ZBTB40, ZBTB43, ZBTB45, ZBTB5, ZBTB7A, ZBTB8B, ZC3H10, ZC3H11A, ZC3H12A, ZC3H12C, ZC3H18, ZC3H6, ZC3HAV1, ZC3HC1, ZCCHC12, ZCCHC17, ZCCHC2, ZCCHC24,
ZCCHC4, ZCCHC7, ZCCHC8, ZCRB1, ZDHHC13, ZDHHC14, ZDHHC17, ZDHHC8, ZER1, ZFAND2A, ZFAND2A-DT, ZFAS1, ZFAT, ZFC3H1, ZFHX4, ZFP28, ZFP28-DT, ZFP30, ZFP36L2, ZFP57, ZFP64, ZFP69, ZFP69B, ZFP82, ZFP90,
ZFPL1, ZFPM1, ZFR, ZFYVE1, ZFYVE16, ZFYVE27, ZGPAT, ZIK1, ZKSCAN2, ZKSCAN2-DT, ZKSCAN3, ZKSCAN4, ZKSCAN8, ZMAT3, ZMIZ1, ZMIZ2, ZMPSTE24, ZMYM6, ZMYND12, ZMYND15, ZMYND8, ZNF10, ZNF107, ZNF133, ZNF136,
ZNF146, ZNF155, ZNF160, ZNF165, ZNF169, ZNF174, ZNF18, ZNF181, ZNF182, ZNF184, ZNF185, ZNF19, ZNF195, ZNF2, ZNF20, ZNF207, ZNF212, ZNF213, ZNF213-AS1, ZNF215, ZNF217, ZNF219, ZNF221, ZNF222, ZNF223,
ZNF224, ZNF225, ZNF225-AS1, ZNF226, ZNF227, ZNF229, ZNF230, ZNF230-DT, ZNF232, ZNF232-AS1, ZNF233, ZNF235, ZNF239, ZNF248, ZNF25, ZNF25-DT, ZNF250, ZNF252P-AS1, ZNF254, ZNF256, ZNF26, ZNF260, ZNF263, ZNF264, ZNF268,
ZNF271P, ZNF274, ZNF276, ZNF276-AS1, ZNF277, ZNF28, ZNF280C, ZNF280D, ZNF281, ZNF282, ZNF283, ZNF284, ZNF285, ZNF286A, ZNF286B, ZNF292, ZNF296, ZNF3, ZNF30, ZNF300, ZNF318, ZNF32, ZNF321P, ZNF324B, ZNF326,
ZNF331, ZNF335, ZNF337, ZNF337-AS1, ZNF34, ZNF341, ZNF341-AS1, ZNF343, ZNF35, ZNF350, ZNF354A, ZNF354B, ZNF362, ZNF365, ZNF37A, ZNF382, ZNF383, ZNF384, ZNF385A, ZNF385B, ZNF391, ZNF394, ZNF395, ZNF408, ZNF410,
ZNF414, ZNF416, ZNF420, ZNF429, ZNF43, ZNF430, ZNF433, ZNF433-AS1, ZNF436, ZNF436-AS1, ZNF44, ZNF441, ZNF442, ZNF443, ZNF444, ZNF451, ZNF460, ZNF460-AS1, ZNF461, ZNF471, ZNF473-AS1, ZNF483, ZNF484, ZNF485, ZNF488,
ZNF493, ZNF497, ZNF500, ZNF501, ZNF503-AS1, ZNF507, ZNF510, ZNF511, ZNF514, ZNF519, ZNF521, ZNF527, ZNF529, ZNF529-AS1, ZNF530, ZNF536, ZNF540, ZNF542P, ZNF544, ZNF546, ZNF548, ZNF552, ZNF554, ZNF555, ZNF561-AS1,
ZNF563, ZNF564, ZNF565, ZNF566, ZNF566-AS1, ZNF567, ZNF568, ZNF569, ZNF56P, ZNF570, ZNF579, ZNF581, ZNF583, ZNF585A, ZNF585B, ZNF586, ZNF587B, ZNF589, ZNF593, ZNF594, ZNF594-DT, ZNF596, ZNF598, ZNF599, ZNF600,
ZNF605, ZNF606, ZNF607, ZNF609, ZNF613, ZNF616, ZNF622, ZNF624, ZNF625, ZNF627, ZNF628, ZNF629, ZNF638, ZNF644, ZNF646, ZNF653, ZNF668, ZNF669, ZNF674, ZNF674-AS1, ZNF675, ZNF689, ZNF691, ZNF696, ZNF699,
ZNF700, ZNF704, ZNF708, ZNF71, ZNF717, ZNF721, ZNF736, ZNF740, ZNF746, ZNF749, ZNF75A, ZNF76, ZNF764, ZNF767P, ZNF768, ZNF772, ZNF775, ZNF780A, ZNF780B, ZNF782, ZNF783, ZNF786, ZNF787, ZNF790, ZNF792,
ZNF793, ZNF793-AS1, ZNF799, ZNF8, ZNF8-DT, ZNF8-ERVK3-1, ZNF800, ZNF808, ZNF81, ZNF823, ZNF829, ZNF83, ZNF831, ZNF833P, ZNF84, ZNF84-DT, ZNF843, ZNF875, ZNF878, ZNF879, ZNF880, ZNF891, ZNF892, ZNF93, ZNFX1,
ZNHIT3, ZNHIT6, ZNRF2, ZSCAN16-AS1, ZSCAN21, ZSCAN23, ZSCAN30, ZSCAN31, ZSCAN32, ZSCAN5A, ZSCAN5A-AS1, ZSWIM1, ZSWIM2, ZSWIM4, ZSWIM6, ZSWIM7, ZSWIM8, ZUP1, ZYG11A, ZZEF1, ZZZ3
